# K029AX

Organism: Homo sapiens
Source: Harmonizome dataset CCLE Cell Line Gene Mutation Profiles
Set type: cell line
Association: gene-cell line associations by mutation of gene in cell line
Measurement: gene mutation by hybrid capture sequencing

cell line derived from skin (Cancer Cell Line Encyclopedia)

Genes (96):
ACACA, ADAM17, ADAM28, ADAM29, ADGRB3, AFF1, AKAP12, ALK, ALPK2, ANKK1, ASPH, BCR, BRAF, BRD2, BRSK2, CACNB2, CD79A, CDK11B, CEP43, CHD8, CLTCL1, CNTN6, CSMD3, CTBP2, DACH1,
DAXX, DDR2, DNAH8, DYRK1A, EP300, EPHA6, ETV1, F8, FASLG, FGFR3, FLI1, FN1, FZD1, GATA1, GLI1, GLI3, GRIA3, GRIN2B, GUCY2C, HNF1A, HSP90B1, IL17RD, ILK, KMT2C, LRP1B,
MAF, MAML3, MAP3K1, MAP3K14, MAP4K1, MAPKAPK3, MAST2, MCM3AP-AS1, MECOM, MLKL, MYH10, MYT1, NCAM1, NEK3, NR1H2, NUAK1, NUTM1, NYNRIN, OBSCN, PAX3, PDE4DIP, PDK4, PGR, PIK3C2G, PPP3R2,
PRKDC, PTK2, RASGRF1, RGL4, RPS6KL1, SCARA5, SEMA3B, SIK2, SRPK3, STAT5A, STAT6, STK31, TIAM1, TMEM123, TNFSF10, TNN, TRIM33, TRPS1, TTN, VEGFC, WEE2
